# MEIS2 (Meis homeobox 2)

Organism: Homo sapiens
Source: ChEA3 tissue library, upper GI
Content: genes co-expressed with the factor in samples of this tissue

Co-expressed genes (300):
RBM17P3, TRAV39, NRBF2P4, CLVS1, SLC6A2, CYP51A1P3, SEMA3A, CLEC2D, RPL12P16, FRG1GP, ZBTB46, GSG1L, RPL12P23, FBLN1, ELMO1, BRI3BPP1, HEATR6, RP11-148O7.2, RP5-998G20.1, RP11-328P23.3, RP11-241M13.2, KIR3DS1, AC024060.1, AGGF1P6, AC096649.1,
FMNL2, CTB-25J19.1, PCDH8P1, CHCHD4P4, MYADML, RP11-62C3.10, SRD5A3P1, RBMXL3, SPMAP2L, ZNF965P, URAD, CCDC92B, FOXE3, MAP2K4P1, RP11-7G12.2, SLC32A1, AC018867.1, RP11-434H6.2, RP11-47A17.2, BCRP8, AC092384.1, GAL3ST2, NXPE1, RP11-578F21.6, SDHDP2,
AC104073.1, SLC6A7, CTC-344H19.6, FAM47A, RP11-440E5.1, HIRAP1, OAZ2, TMEM72, RP11-212F11.1, MUC2, RP4-659I19.1, RP11-172C16.5, PRB1, CHAT, NXPE4, KB-1247B1.1, RXFP4, ELOA2, ADGRF5P1, UGT1A13P, RP11-697N18.2, DUSP8P2, KCNA6, FKBP1AP2, NEU4,
AC017028.1, ATOH1, RP11-382N13.3, DUT, YTHDF1P1, CNTNAP1, PCK1, RP11-560G2.2, RPS3P2, ALG1L8P, RP11-451H23.1, NOP56P1, RP11-15J10.9, PVRIG2P, MYL6BP1, RP11-407N17.2, AC005838.2, YR211F11.2, CTAGE14P, CEACAM16, LA16C-360H6.2, CDC42EP3P1, TRBV29OR9-2, H3-4, RPL34P1,
RP11-95J11.1, GPT, PPP2R2DP1, RP11-613E4.4, RP5-1061H20.3, GP9, DISP2, ITIH3, RP11-43P8.2, WFDC6, DDI1, MYH10, MTCO3P9, CDX1, CDX2, WNK2, MMP2, RPS20P22, ACRV1, RP11-379I19.2, RP11-77K12.1, FITM2, ANGPTL8, MATN2, TRPM4,
HAND1, BUB1P1, LRGUK, RETNLB, RP11-678G14.5, NRSN1, PRSS36, THBS2, NBPF2P, HTATSF1P2, SP8, REPS2, RP11-349G13.3, RP11-169D4.4, APOC1P1, PMPCB, GRIN1, KLK15, LEFTY1, AC254788.1, AC129492.1, RP11-172C16.4, C6orf136, POT1, RP11-343B22.2,
CTD-3222D19.2, TRAJ33, RFX4, RP11-77K12.7, ZNF511-PRAP1, GS1-124K5.2, STUM, SOWAHA, DADB-127H9.10, RPL35AP30, ARL2BPP7, NCKAP5, RP4-775C13.2, CTD-2266L18.1, OMP, ZSCAN4, H2AZP6, SLC35A5, MYO7B, RP11-795J1.2, RP11-780M14.1, SPACA4, AMN, FCGBP, CCDC43,
SATB2, SVEP1, AGGF1P2, MGARP, RP11-346C16.2, ENTPD2, AIFM3, RP11-232A1.2, TMEM238, FOLH1, RP11-641C17.1, KCNJ9, GUSBP8, PHGR1, RUNX1T1, TYRO3P, MAB21L2, PTGDR, MEOX2, NEDD1, LYRM9, CA7, ZBTB38, POLR2KP2, CH17-260O16.1,
GNG10P1, RP11-255H23.5, TBL1XR1, TAOK3, VKORC1, ANO7, TSPAN5, RP11-823P9.3, PROB1, SPIRE2, SLC25A27, CEP85L, ABCG8, RP11-181D18.4, DGKZP1, COL5A1, QTRT1P1, NMUR1, RNF113B, LMO4, NEURL1, SARDH, CDKL1, CES3, ARHGEF10L,
OR2A13P, LGALS4, RPA3, PSMB5, NT5M, PIP5KL1, RP11-131O15.2, CSMD1, SHISA3, LTBP4, RAET1M, AC003005.4, KRT19P6, CICP22, NAV3, ZIC3, RP11-162A12.3, RP11-702C7.1, OXLD1, CDA, PRELID1P3, GULOP, SMPD4P1, ABCC6, TPM3P7,
ZFHX3, DGKQ, LYRM7, UPF3A, RPL12P6, SBF1P1, AC008565.1, MARCKS, MEST, TMEM234, AJM1, VCAN, SLC25A6P3, UGT1A9, TRIM15, FOXD2, RP11-357K9.2, SKOR2, SLITRK6, BEST2, METTL1, FOXF2, POLK, AC019206.1, RNLS,
TCF21, SCAND1, FAM43A, C1QTNF4, TGFBR3, GLB1L, IL17RE, SPARC, ZNF566, CC2D1A, DONSON, RP11-525G12.1, FAM149A, LRRC17, FBN2, SH3GL1P2, PCNAP1, FAM171A1, LLNLR-276E7.1, CLDN3, CCDC88B, RP11-125O5.2, NAT2, HOXA11, RP11-266I3.9
